AMPK signaling pathway
Mus musculus, miEAA, KEGG mature

microRNAs (258):
mmu-miR-3058-5p, mmu-miR-709, mmu-miR-878-5p, mmu-miR-380-3p, mmu-miR-1912-3p, mmu-miR-466m-3p, mmu-miR-34a-3p, mmu-miR-466k, mmu-miR-223-3p, mmu-miR-19b-3p, mmu-miR-877-5p, mmu-miR-381-3p, mmu-miR-1941-3p, mmu-miR-1960, mmu-miR-691, mmu-miR-132-3p, mmu-miR-362-5p, mmu-miR-449b, mmu-miR-499-5p, mmu-miR-1b-5p, mmu-miR-96-3p, mmu-miR-3090-5p, mmu-miR-346-3p, mmu-miR-1264-3p, mmu-miR-329-3p,
mmu-miR-15a-5p, mmu-miR-135a-5p, mmu-miR-693-5p, mmu-miR-335-5p, mmu-miR-7a-5p, mmu-miR-29a-3p, mmu-miR-302d-3p, mmu-miR-22-3p, mmu-miR-27b-3p, mmu-miR-344d-3p, mmu-miR-16-5p, mmu-miR-669c-3p, mmu-miR-18a-5p, mmu-miR-412-3p, mmu-miR-712-5p, mmu-miR-200a-3p, mmu-miR-135b-5p, mmu-miR-199a-5p, mmu-miR-3473a, mmu-miR-3085-3p, mmu-miR-546, mmu-miR-204-5p, mmu-miR-324-3p, mmu-miR-124-3p, mmu-miR-804,
mmu-miR-208b-3p, mmu-miR-466d-3p, mmu-miR-301b-3p, mmu-miR-370-3p, mmu-miR-291b-3p, mmu-miR-29b-3p, mmu-miR-208a-3p, mmu-miR-211-5p, mmu-miR-297a-5p, mmu-miR-466i-3p, mmu-miR-344e-3p, mmu-miR-494-3p, mmu-miR-10b-5p, mmu-miR-876-5p, mmu-miR-3087-3p, mmu-miR-3100-5p, mmu-miR-882, mmu-miR-466j, mmu-miR-101b-3p, mmu-miR-216a-5p, mmu-miR-214-3p, mmu-miR-495-3p, mmu-miR-27a-5p, mmu-miR-145a-5p, mmu-miR-669m-3p,
mmu-miR-217-5p, mmu-miR-17-5p, mmu-miR-195a-5p, mmu-miR-883b-5p, mmu-miR-875-5p, mmu-miR-486a-5p, mmu-miR-298-5p, mmu-miR-1929-5p, mmu-miR-1251-5p, mmu-miR-1927, mmu-miR-27a-3p, mmu-miR-466l-3p, mmu-miR-330-5p, mmu-miR-466m-5p, mmu-miR-467f, mmu-let-7b-5p, mmu-miR-10a-3p, mmu-miR-1946a, mmu-miR-375-3p, mmu-miR-5101, mmu-miR-182-5p, mmu-miR-295-3p, mmu-miR-3473d, mmu-miR-350-3p, mmu-miR-1195,
mmu-miR-741-3p, mmu-miR-9-5p, mmu-miR-199a-3p, mmu-miR-133a-3p, mmu-miR-207, mmu-miR-143-3p, mmu-miR-291a-3p, mmu-miR-758-3p, mmu-miR-1190, mmu-miR-3057-3p, mmu-miR-3074-5p, mmu-miR-466p-3p, mmu-miR-883a-5p, mmu-miR-3064-5p, mmu-miR-188-5p, mmu-miR-181c-3p, mmu-miR-24-3p, mmu-miR-101a-3p, mmu-miR-5125, mmu-miR-3110-5p, mmu-miR-697, mmu-miR-34b-5p, mmu-miR-1306-5p, mmu-miR-5135, mmu-miR-3065-5p,
mmu-miR-669f-3p, mmu-miR-291a-5p, mmu-miR-449a-5p, mmu-miR-302a-3p, mmu-miR-297b-3p, mmu-miR-344f-3p, mmu-miR-1897-5p, mmu-miR-1192, mmu-miR-425-5p, mmu-miR-669b-5p, mmu-let-7e-5p, mmu-miR-497a-5p, mmu-miR-3102-5p, mmu-miR-666-3p, mmu-miR-216b-5p, mmu-miR-669n, mmu-miR-1946b, mmu-miR-146b-5p, mmu-miR-3470a, mmu-miR-144-3p, mmu-miR-181b-5p, mmu-miR-212-3p, mmu-miR-7001-3p, mmu-miR-151-5p, mmu-miR-326-3p,
mmu-miR-190a-5p, mmu-miR-15b-5p, mmu-miR-3095-5p, mmu-miR-122-5p, mmu-miR-466e-3p, mmu-miR-880-3p, mmu-miR-138-5p, mmu-miR-125a-5p, mmu-miR-466o-3p, mmu-miR-1936, mmu-miR-674-5p, mmu-miR-665-3p, mmu-miR-96-5p, mmu-miR-466d-5p, mmu-miR-706, mmu-miR-466b-3p, mmu-miR-296-3p, mmu-miR-377-3p, mmu-miR-7b-5p, mmu-miR-466q, mmu-miR-1199-5p, mmu-miR-873a-5p, mmu-miR-466h-5p, mmu-miR-466p-5p, mmu-miR-883a-3p,
mmu-miR-340-5p, mmu-miR-696, mmu-miR-692, mmu-miR-883b-3p, mmu-miR-3074-2-3p, mmu-miR-1188-5p, mmu-miR-466f-3p, mmu-miR-322-5p, mmu-miR-185-5p, mmu-miR-694, mmu-miR-148b-3p, mmu-miR-466f, mmu-miR-146a-5p, mmu-miR-152-3p, mmu-miR-466e-5p, mmu-miR-125b-2-3p, mmu-miR-592-5p, mmu-miR-291b-5p, mmu-miR-362-3p, mmu-miR-466f-5p, mmu-miR-1907, mmu-miR-5110, mmu-miR-139-5p, mmu-miR-3064-3p, mmu-miR-5127,
mmu-miR-467g, mmu-miR-294-3p, mmu-miR-155-5p, mmu-miR-129-2-3p, mmu-miR-466a-5p, mmu-miR-339-5p, mmu-miR-150-5p, mmu-miR-363-5p, mmu-miR-134-5p, mmu-miR-449c-5p, mmu-miR-1187, mmu-miR-181a-5p, mmu-miR-380-5p, mmu-miR-466a-3p, mmu-miR-26a-5p, mmu-miR-323-5p, mmu-miR-105, mmu-miR-450b-3p, mmu-miR-541-5p, mmu-miR-201-5p, mmu-miR-539-3p, mmu-miR-29b-1-5p, mmu-miR-10a-5p, mmu-miR-3082-3p, mmu-miR-342-5p,
mmu-miR-3089-5p, mmu-miR-103-3p, mmu-miR-1968-5p, mmu-miR-129-5p, mmu-miR-466c-3p, mmu-miR-3473c, mmu-miR-451a, mmu-miR-29c-3p, mmu-miR-335-3p, mmu-miR-410-3p, mmu-miR-149-5p, mmu-miR-99b-5p, mmu-miR-669m-5p, mmu-miR-302b-3p, mmu-miR-466n-3p, mmu-miR-466n-5p, mmu-miR-34a-5p, mmu-miR-126a-3p, mmu-miR-503-5p, mmu-miR-129-1-3p, mmu-miR-466l-5p, mmu-miR-466g, mmu-miR-327, mmu-miR-3069-5p, mmu-miR-30e-5p,
mmu-miR-1a-3p, mmu-miR-466i-5p, mmu-miR-136-5p, mmu-miR-208a-5p, mmu-miR-1983, mmu-miR-34c-5p, mmu-miR-148a-3p, mmu-miR-342-3p
